microRNA set: RP11-407N17.5
Species: Homo sapiens
Database: miEAA, NPInter mature

microRNAs (1):
- hsa-miR-106a-3p
